Organism: Homo sapiens
Source: DGIdb

Targets (16):
- ALDH1A1 (aldehyde dehydrogenase 1 family member A1): DTC
- ALPG (alkaline phosphatase, germ cell): DTC
- ALPI (alkaline phosphatase, intestinal): DTC
- APEX1 (apurinic/apyrimidinic endodeoxyribonuclease 1): DTC
- BAZ2B (bromodomain adjacent to zinc finger domain 2B): DTC
- EHMT2 (euchromatic histone lysine methyltransferase 2): DTC
- FEN1 (flap structure-specific endonuclease 1): DTC
- KDM4A (lysine demethylase 4A): DTC
- KDM4E (lysine demethylase 4E): DTC
- MAPT (microtubule associated protein tau): DTC
- MPHOSPH8 (M-phase phosphoprotein 8): DTC
- PLK1 (polo like kinase 1): DTC
- POLI (DNA polymerase iota): DTC
- SAE1 (SUMO1 activating enzyme subunit 1): DTC
- UBA2 (ubiquitin like modifier activating enzyme 2): DTC
- VDR (vitamin D receptor): DTC

Compound: BENSERAZIDE HYDROCHLORIDE
